Organism: Caenorhabditis elegans
Source: WormBase anatomy annotations

Genes expressed here (3):
- egl-18 (Putative transcription factor egl-18): WBPaper00004833
- elt-6 (Transcription factor elt-6): WBPaper00004833
- hcp-3 (Histone H3-like centromeric protein hcp-3): uncertain, WBPaper00005281

Structure: ABalpapapap
embryonic cell
Identifier: WBbt:0006582
Parent terms: is a embryonic cell
